microRNA set: GO0045143 homologous chromosome segregation
Species: Homo sapiens
Database: miEAA, miRWalk GO mature

microRNAs (13):
- hsa-let-7b-5p
- hsa-let-7d-5p
- hsa-miR-10a-5p
- hsa-miR-149-5p
- hsa-miR-17-5p
- hsa-miR-186-5p
- hsa-miR-193b-3p
- hsa-miR-196a-5p
- hsa-miR-210-3p
- hsa-miR-26a-5p
- hsa-miR-320a-3p
- hsa-miR-423-5p
- hsa-miR-615-3p
